GO Biological Process Annotations 2023
Organism: Homo sapiens
Source: Harmonizome
curated annotations of genes with biological processes

ALKBH3, ALKBH5, FTO (oxidative single-stranded RNA demethylation; Removal of the methyl group from one or more nucleotides within a single-stranded RNA molecule involving the oxidation (i.e. electron loss) of one or more atoms. (Gene Ontology, GO_0035553))
NAGPA (secretion of lysosomal enzymes; The controlled release of lysosomal enzymes by a cell. (Gene Ontology, GO_0033299))
HLA-E, PARK7, TNFRSF8 (regulation of TRAIL production; Any process that modulates the frequency, rate, or extent of TRAIL production. (Gene Ontology, GO_0032679))
CRTAP, P3H1 (negative regulation of post-translational protein modification; Any process that stops, prevents or reduces the frequency, rate or extent of post-translational protein modification. (Gene Ontology, GO_1901874))
CTCF (chromatin looping)
EZH1, EZH2, MLLT10 (histone H3-K27 methylation; The modification of histone H3 by addition of a methyl group to lysine at position 27 of the histone. (Gene Ontology, GO_0070734))
SCARB2, SYNJ1, TOM1 (regulation of endosome organization)
TFIP11 (negative regulation of ligase activity; Any process that stops or reduces the rate of ligase activity, the catalysis of the ligation of two substances with concomitant breaking of a diphosphate linkage, usually in a nucleoside triphosphate. (Gene Ontology, GO_0051352))
DCT, OCA2, SLC45A2, TYR (melanin biosynthetic process from tyrosine; The chemical reactions and pathways resulting in the formation of melanin from other compounds, including tyrosine. (Gene Ontology, GO_0006583))
AGER, FMR1 (negative regulation of long-term synaptic depression; Any process that stops, prevents or reduces the frequency, rate or extent of long term synaptic depression. (Gene Ontology, GO_1900453))
PFDN1, STT3A, STT3B (co-translational protein modification; The process of covalently altering one or more amino acids in a protein after translation has begun but before the protein has been released from the ribosome. (Gene Ontology, GO_0043686))
ABL1, CRMP1 (regulation of actin filament binding)
NUTF2 (protein localization to nuclear pore; A process in which a protein is transported to, or maintained in, a nuclear pore. (Gene Ontology, GO_0090204))
FBXW7, SIK1, SIRT1 (negative regulation of triglyceride biosynthetic process; Any process that decreases the rate, frequency, or extent of triglyceride biosynthesis. Triglyceride biosynthesis is the collection of chemical reactions and pathways resulting in the formation of triglyceride, any triester of glycerol. (Gene Ontology, GO_0010868))
SLC25A32 (mitochondrial FAD transmembrane transport)
APOE (regulation of heparan sulfate binding)
CLU, HSP90AA1, HSPA8, LAMP2 (chaperone-mediated autophagy)
CAD, CMPK1, ENTPD4, ENTPD5, ENTPD7 (UDP metabolic process; The chemical reactions and pathways involving UDP, uridine (5'-)diphosphate. (Gene Ontology, GO_0046048))
GSK3A (regulation of UDP-glucose catabolic process; Any process that modulates the rate, frequency or extent of UDP-glucose catabolism. UDP-glucose catabolic processes are the chemical reactions and pathways resulting in the breakdown of UDP-glucose, uridinediphosphoglucose, a substance composed of glucose in glycosidic linkage with uridine diphosphate. (Gene Ontology, GO_0010904))
NMNAT1, NUDT5, PARG, PARP1 (ATP generation from poly-ADP-D-ribose)
LDLRAD4, PMEPA1, PPM1A, SMAD6 (regulation of SMAD protein complex assembly; Any process that modulates the rate, frequency, or extent of SMAD protein complex assembly. SMAD protein complex assembly is the aggregation, arrangement and bonding together of a set of components to form a protein complex that contains SMAD proteins. (Gene Ontology, GO_0010990))
NOTCH1 (venous endothelial cell differentiation; The process in which a relatively unspecialized endothelial cell acquires specialized features of a venous endothelial cell, a thin flattened cell that lines the inside surfaces of veins. (Gene Ontology, GO_0060843))
MIXL1 (positive regulation of mesoderm development; Any process that activates or increases the frequency, rate or extent of mesoderm development. (Gene Ontology, GO_2000382))
DENR, EIF6 (translation reinitiation)
HDAC9 (histone H4-K16 deacetylation)
NUDT21 (positive regulation of mRNA cleavage)
ASH1L, SETBP1, SETD2 (histone H3-K36 dimethylation; The modification of histone H3 by addition of two methyl groups to lysine at position 36 of the histone. (Gene Ontology, GO_0097676))
CLNS1A, COPRS, PRDM4, PRMT5, WDR77 (histone H4-R3 methylation; The modification of histone H4 by addition of a methyl group to arginine at position 3 of the histone. (Gene Ontology, GO_0043985))
EMB, SLC16A1 (plasma membrane lactate transport; The directed movement of lactate across a plasma membrane. (Gene Ontology, GO_0035879))
AK4, AK5, CMPK1, DHODH, ENTPD4 (pyrimidine ribonucleotide metabolic process; The chemical reactions and pathways involving a pyrimidine ribonucleotide, a compound consisting of nucleoside (a pyrimidine base linked to a ribose sugar) esterified with a phosphate group at either the 3' or 5'-hydroxyl group of the sugar. (Gene Ontology, GO_0009218))
